positive regulation of cell differentiation
Xenopus tropicalis, Gene Ontology annotations

Any process that activates or increases the frequency, rate or extent of cell differentiation.

Identifier: GO:0045597
Synonyms: up regulation of cell differentiation; up-regulation of cell differentiation; upregulation of cell differentiation
Parent terms: is a regulation of cell differentiation; is a positive regulation of cellular process; is a positive regulation of developmental process
Regulates: positively regulates cell differentiation
Child terms with annotated genes: positive regulation of epithelial to mesenchymal transition (3); positive regulation of cell development (37); positive regulation of chondrocyte differentiation (4); positive regulation of fat cell differentiation (6); positive regulation of myeloid cell differentiation (7); positive regulation of myoblast differentiation (6); positive regulation of neuron differentiation (8); positive regulation of osteoblast differentiation (5); positive regulation of muscle cell differentiation (8); positive regulation of stem cell differentiation (1); positive regulation of skeletal muscle cell differentiation (1)
Aspect: biological process
Evidence codes: IBA biological aspect of ancestor; IEA electronic annotation

Genes annotated directly: acts upstream of or within, IEA (10):
- wnt3a (Wnt family member 3A)
- notch3 (notch 3)
- bmp2 (bone morphogenetic protein 2)
- kdm1a (lysine (K)-specific demethylase 1A)
- jag1 (jagged 1)
- bmpr2 (bone morphogenetic protein receptor type II)
- mtor (mechanistic target of rapamycin kinase)
- gdpd5 (glycerophosphodiester phosphodiesterase domain containing 5)
- bmp7 (bone morphogenetic protein 7, gene 1)
- bcl6 (BCL6, transcription repressor)

Genes annotated directly: involved in, IBA (9):
- ccn1 (cellular communication network factor 1)
- ccn4 (cellular communication network factor 4)
- ccn3 (cellular communication network factor 3)
- ccn5 (cellular communication network factor 5)
- ccn6 (cellular communication network factor 6)
- ccn1l (cellular communication network factor 1 like)
- ccn2 (cellular communication network factor 2)
- fgfr1 (fibroblast growth factor receptor 1)
- ctgfl (connective tissue growth factor-like)

Further genes annotated to more specific terms (69):
klhl25 sema4d myf5 tmem119 ttn numb csf3 plxnc1 neurl3 frx1l runx2 sox6 brinp1 mturn tmem64 foxd3 tnfsf11 LOC101734770 impact dbn1 ss18l1 add1 crebl2 olfm1 pithd1
irx2 tiam1 atraidl dbnl LOC116411049 zc4h2 plxnb3 myod1 myog loxl2 fmr1 atp11a gdf5 il34 ambra1 fxr1 plxnb2 ppp2r3c dct LOC116409442 dab2 plxnb1 metrnl irx3 inpp5d
myf6 znf335 chodl brinp3 gdf10 wdfy2 akirin1 plxnd1 zfyve27 numbl neurl1 rbm24 brinp2 syap1 obscn serpinf1 aamdc tesc sox9
